# Distal hereditary motor neuropathy, Jerash type ORPHA:139552

Organism: Homo sapiens
Source: Enrichr library Orphanet Augmented 2021
Set type: genes associated with a disease
Resource: http://www.orphadata.org/

Genes (101):
AHCY, ALDH18A1, ALG3, ALKBH2, ATAD3A, BCS1L, BOP1, BYSL, C11orf24, C19orf48P, C1QBP, CCDC51, CCDC86, CCT3, CCT7, COASY, CYC1, DDOST, DPAGT1, DYNC2I2, EBP, EIF3I, EIF4EBP1, EIF5A, ENTR1,
ERAL1, FARSA, FDPS, GANAB, GPS1, GSS, HGH1, HSD17B10, IFRD2, IMPDH2, LRRC42, LRRC59, LSM4, MCAT, MRPL12, MRPL37, MRPL4, MRPS2, MRPS26, MRPS34, MYDGF, NAXE, NCLN, NME2, NOC2L,
NPM3, NTHL1, PA2G4, PDIA4, PEMT, PES1, PHB1, POC1A, POFUT1, POLD2, POLDIP2, POP7, PPM1G, PRDX4, PRMT5, PSMD3, PTBP1, RNF26, RRP9, RUVBL2, SAC3D1, SARS2, SCAMP3, SHMT2, SIGMAR1,
SLC25A1, SLC25A10, SLC33A2, SLC35B2, SLC52A2, SNRPA, SRM, SSRP1, STOML2, SURF4, TEDC2, TK1, TMEM147, TMEM161A, TMEM177, TMX2, TOMM34, TRAP1, TTLL12, TUBG1, TUFM, VARS1, WDR18, WDR5, YIF1A,
ZMYND19
